Transcription factor: Hoxa10 (homeobox A10)
Species: Mus musculus
Database: DoRothEA, low-confidence levels D and E
Confidence scale: A (highest, curated) to E (lowest, predicted from motifs or co-expression)

Confidence D, negative mode of regulation (7):
- Cdkn1c (cyclin dependent kinase inhibitor 1C)
- Emx2 (empty spiracles homeobox 2)
- Il11 (interleukin 11)
- Klf9 (Kruppel-like transcription factor 9)
- Mycn (Mycn proto-oncogene, bHLH transcription factor)
- Phgdh (3-phosphoglycerate dehydrogenase)
- Snai1 (snail family zinc finger 1)

Confidence D, positive mode of regulation (8):
- Itgb3 (integrin beta 3)
- Igfbp1 (insulin-like growth factor binding protein 1)
- Bhlhe22 (basic helix-loop-helix family, member e22)
- Lyl1 (lymphoblastomic leukemia 1)
- Il15 (interleukin 15)
- Wt1 (WT1 transcription factor)
- Trp53 (transformation related protein 53)
- Id2 (inhibitor of DNA binding 2)
